multicellular organism reproduction
Homo sapiens, Harmonizome dataset GO Biological Process Annotations 2015

The biological process in which new individuals are produced by one or two multicellular organisms. The new individuals inherit some proportion of their genetic material from the parent or parents. (Gene Ontology, GO_0032504)

Link: http://amigo.geneontology.org/amigo/term/GO:0032504
Set type: biological process

Genes (23):
- CATSPER3 (cation channel sperm associated 3)
- IZUMO1 (izumo sperm-oocyte fusion 1)
- ZP1 (zona pellucida glycoprotein 1)
- ZP3 (zona pellucida glycoprotein 3)
- CATSPERG (catsper channel auxiliary subunit gamma)
- CATSPER1 (cation channel sperm associated 1)
- CATSPERB (catsper channel auxiliary subunit beta)
- CATSPERD (catsper channel auxiliary subunit delta)
- SPAM1 (sperm adhesion molecule 1)
- B4GALT1 (beta-1,4-galactosyltransferase 1)
- CATSPER4 (cation channel sperm associated 4)
- HVCN1 (hydrogen voltage gated channel 1)
- ADAM2 (ADAM metallopeptidase domain 2)
- CD9 (CD9 molecule)
- CATSPER2 (cation channel sperm associated 2)
- ZP4 (zona pellucida glycoprotein 4)
- KCNU1 (potassium calcium-activated channel subfamily U member 1)
- ADAM20 (ADAM metallopeptidase domain 20)
- ACR (acrosin)
- OVGP1 (oviductal glycoprotein 1)
- ZP2 (zona pellucida glycoprotein 2)
- ADAM30 (ADAM metallopeptidase domain 30)
- ADAM21 (ADAM metallopeptidase domain 21)
